# BAG

Organism: Caenorhabditis elegans
Source: WormBase anatomy annotations

Neuron class of two neurons with ciliated endings, in the head, with elliptical, closed, sheet-like processes near the cilium, which envelop a piece of hypodermis.

Genes expressed here (6):
- her-1 (Protein her-1): enriched, WBPaper00037950; WBPaper00061340
- kvs-2 (BTB domain-containing protein): enriched, WBPaper00061340; WBPaper00061651
- tbb-4 (Tubulin beta-4 chain): enriched, WBPaper00037950; WBPaper00061340
- frm-4 (FERM domain-containing protein): enriched, WBPaper00061340; WBPaper00061651
- jbts-14 (Transmembrane protein 237 homolog): enriched, WBPaper00037950; WBPaper00061340
- vab-3 (Paired box protein 6 homolog): enriched, WBPaper00061340; WBPaper00061651

Genes expressed here: enriched, WBPaper00037950 (412):
acc-3, acdh-1, adal-1, aex-6, aexr-3, aqp-12, arl-13, arl-6, arrd-16, arrd-4, asb-1, asfl-1, B0212.3, B0281.5, B0304.2, B0416.4, bas-1, bbs-1, bbs-2, bbs-4, bbs-5, bbs-8, bbs-9, bra-1, btb-6,
bug-1, C01G8.1, C05D12.7, C05G5.3, C06E1.7, C06E2.1, C10A4.3, C14A11.5, C14B1.2, C24B5.4, C26G2.2, C27A2.8, C27A7.8, C29H12.6, C35C5.10, C35D10.12, C35E7.2, C37C3.11, C37C3.9, C38C5.1, C38H2.3, C43H6.6, C44B11.1, C50D2.2, C54G4.5,
C55A6.1, cah-2, cbd-1, cccp-1, ccep-290, cdc-25.3, cdkl-1, ceh-37, ceh-54, ceh-62, cey-2, cey-3, cfap-20, che-11, che-13, che-2, che-3, che-7, cla-1, clc-3, clec-87, clec-88, clip-1, cpg-1, crtc-1,
cyb-2.2, daf-10, daf-25, daf-38, dap-1, daz-1, del-3, dgk-3, dgk-5, DH11.5, dhc-4, dhhc-11, dlc-6, dsl-1, dsl-2, dur-1, dyf-1, dyf-11, dyf-18, dyf-19, dyf-2, dyf-5, dyla-1, dylt-2, E02H4.5,
E02H9.2, egg-4, egl-13, eif-2A, ensa-1, era-1, eri-9, F01E11.3, F02D8.4, F07A11.1, F10E9.1, F11E6.10, F12E12.1, F14D7.8, F14H3.3, F16B4.4, F16C3.3, F18A1.7, F18E3.13, F18E9.1, F20D6.8, F21D12.3, F22B5.4, F23H12.3, F27D4.7,
F28D1.6, F28E10.1, F29A7.4, F32D1.3, F36F2.8, F38B2.4, F38B6.6, F38E11.6, F40A3.1, F40A3.4, F44A6.4, F46B6.9, F46H5.5, F48E3.9, F49E2.5, F49H12.3, F53B1.3, F53F8.3, F53G12.4, F54C1.6, F54F7.6, F55H2.5, F56A11.5, F58B4.2, F58H1.7,
F59B10.2, F59F3.6, famh-161, fbxa-137, fbxb-33, fbxb-83, fbxc-28, fkh-8, flp-27, fmil-1, frpr-13, frpr-7, gakh-1, gar-1, gasr-8, gcy-28, glb-19, glb-3, glb-7, gld-1, gld-3, gln-6, grk-2, gyg-2, H10D18.5,
hint-3, his-74, hot-2, hum-2, ift-139, ift-20, ift-74, ift-81, ifta-1, ifta-2, ilcr-1, ima-2, ins-1, ins-17, inx-19, ipla-7, jhdm-1, jkk-1, jnk-1, K03A11.1, K04F10.2, K04G2.10, K06A4.2, K07C11.10, K07C11.8,
K08F8.7, K11C4.2, K11H3.5, kcnl-2, kcnl-3, kin-4, klc-1, klp-13, kola-3, lbp-6, lec-3, lgc-20, lgc-40, lido-15, M03C11.1, M6.4, maph-9, mapk-15, marc-5, mbr-1, mec-2, mex-5, mex-6, mfb-1, mfsd-6,
mig-39, mihp-2, mkk-4, mks-1, mks-3, mks-5, mks-6, mksr-1, mksr-2, mpk-1, msi-1, nac-3, nasp-2, ncx-5, nhr-116, nlp-1, nlp-13, nlp-14, nlp-53, nlp-58, nlp-66, nlp-80, nphp-1, nphp-2, nphp-4,
npr-26, npr-5, npr-7, nrsn-1, nssp-16, nssp-20, nssp-33, nssp-36, nssp-60, nssp-63, nssp-7, nssp-88, ntc-1, ocr-4, olrn-1, oma-2, osm-1, osm-12, osm-5, osm-6, osta-1, pcrg-1, pde-5, pdl-1, pdxk-1,
pes-1, pkc-1, pnc-2, pos-1, prps-1, ptb-1, ptc-1, puf-5, R01E6.7, R01H2.8, R02E12.4, R04D3.3, R05G6.5, R05H5.3, R07A4.2, R07E5.17, R08D7.4, R11.4, R11F4.2, R11G1.1, R12B2.6, rab-28, rab-3, rars-2, rbf-1,
rdl-1, rgs-1, ric-19, rip-1, rpi-1, rpi-2, rskn-1, sdc-2, sdz-33, sepa-1, sgnh-1, sid-5, sip-1, skr-13, skr-14, skr-15, skr-9, slc-17.1, slc-17.4, smc-5, sng-1, snt-1, sphr-1, spn-4, sre-4,
srsx-18, syp-2, syp-4, szy-4, T02G5.3, T04C12.9, T05B9.1, T05C12.8, T05D4.2, T06G6.3, T12G3.6, T13C2.7, T14A8.2, T15B7.15, T18D3.6, T19D12.6, T21B4.15, T21C9.13, T22B2.1, T24H7.2, T26A8.3, T27E4.7, talp-3, tax-4, tba-9,
tbc-16, tbc-18, tbx-11, tctn-1, tmc-1, tmem-138, tmem-145, tmem-17, tmem-218, tmem-231, tpan-1, trcs-1, try-5, ttm-5, tub-1, tyra-2, upp-1, vet-2, vet-6, W01B11.6, W05F2.3, W05H12.1, W06D11.1, W06D11.2, W06D11.3,
wago-1, wdr-31, wdr-60, xbx-1, Y106G6D.2, Y113G7A.14, Y119D3B.21, Y17D7C.1, Y37E11AL.4, Y37F4.2, Y47G6A.32, Y50C1A.2, Y51H7C.3, Y52B11A.8, Y53F4B.20, Y53G8AM.4, Y55D5A.1, Y57G11B.6, Y71G10AR.4, Y73B6BL.23, Y73B6BL.29, Y97E10AR.3, Y97E10C.1, Y9C12A.1, ZC13.2,
ZC155.4, ZC21.10, ZC308.4, ZC443.2, ZC581.3, zchc-1A, zif-1, ZK353.10, ZK682.7, ZK813.5, ZK899.6, ZK899.7

Genes expressed here: enriched, WBPaper00037950; WBPaper00061651 (40):
sbt-1, glb-18, F49H12.4, egl-3, F13E6.2, nssp-52, cng-1, glb-34, nssp-44, egl-21, gcy-9, akt-1, C35E7.11, gcy-33, ida-1, rcan-1, ets-5, snt-4, nhr-47, nlp-59, kin-1, pghm-1, guk-1, vem-1, ist-1,
F39H12.3, pde-1, nlp-55, xbx-4, gcy-31, nssp-34, nex-4, flp-10, nlp-41, glb-14, tyra-3, Y102A11A.9, arcp-1, glb-21, odr-2

Genes expressed here: enriched, WBPaper00061340 (293):
cks-1, set-1, rig-5, M110.9, gcna-1, unc-61, mel-28, rba-1, Y71F9AL.6, C39B5.2, ZK1248.19, apr-1, F58F9.1, gmn-1, C40A11.4, lin-35, C50F4.6, pcn-1, Y51H4A.1, sdz-10, ect-2, ceh-32, duxl-1, fbxb-102, kbp-1,
F54E7.9, C03D6.9, Y47G6A.31, dex-1, let-418, hmg-1.2, Y64G10A.7, igcm-4, riok-1, K03H1.7, lron-11, hmg-6, AH9.3, sas-7, snr-3, K02B12.2, csc-1, ced-8, hcp-3, C02B10.3, rab-10, sdz-14, aqp-6, cutl-20, F45E4.6,
C09G4.4, bath-38, let-504, C39E9.12, mzt-1, pri-1, nssp-75, lipl-7, smc-4, fbxb-111, clec-266, toe-2, sap-49, elof-1, sox-2, sptf-1, fbxb-41, T05H4.11, htz-1, npp-16, ify-1, fbxl-2, dyf-7, F19G12.1, tpxl-1,
mix-1, kbp-2, F44F1.6, cdh-12, cec-8, ctf-18, F53H1.4, div-1, sem-5, ska-3, hcp-1, F19B10.1, fbxb-42, smu-2, Y17D7C.6, hst-2, mes-4, C04A11.2, ctf-8, ins-3, nssp-59, fbxb-70, wee-1.3, hcp-4, fbxb-43,
W04A8.1, lin-17, T25E12.6, Y69A2AR.28, zyg-1, mcm-7, frm-2, fbxb-10, citk-2, cdk-4, lem-3, rabr-1, scc-1, cyd-1, knl-3, atz-1, skpt-1, ceh-43, unc-86, T04H1.5, fbxb-66, hcp-2, fbxb-54, thk-1, aspm-1,
hil-3, Y71F9AL.7, T14F9.2, F33H2.3, fzy-1, hcp-6, C36B1.14, swsn-4, fbxb-100, C08F1.6, sdz-4, C05G5.5, clc-31, bmk-1, ttc-5, C06E1.1, tofu-6, fbxb-18, wapl-1, Y94H6A.3, sld-5, ung-1, fbxb-45, F26F4.8, bub-1,
rif-1.1, T27A1.2, sgo-1, crim-1, lin-32, rnr-1, ugt-50, Y37E3.30, cec-5, asp-4, ast-1, M03B6.4, hrpa-1, pri-2, Y27F2A.8, M01B12.4, cdl-1, Y75B8A.18, his-24, C27A7.5, cyb-1, C46C11.4, air-1, mcm-4, Y41D4A.3,
sto-1, cpf-1, R04A9.7, tag-342, cht-1, agr-1, skr-19, smrn-1, F48E3.6, F40G9.6, plk-1, E01G4.5, hil-2, F22E5.20, sdz-9, ins-2, C16B8.4, T16A1.10, cdk-1, Y17G9B.2, cya-1, cdt-1, unc-84, pold-2, fbxb-8,
ztf-11, cav-1, hmg-1.1, pola-1, sas-5, ndc-80, ced-4, F21D9.11, him-10, ceh-8, Y23H5A.2, mab-20, F19G12.3, ccb-2, tba-6, spdl-1, knl-2, top-2, mom-5, tost-1, zen-4, clec-113, citk-1, unc-39, cutl-29,
spd-2, T04D1.2, lelo-3, F49B2.9, rfc-3, fbxc-18, C06E7.4, F54D5.5, epg-8, gogo-1, C43D7.8, air-2, ceh-31, igcm-3, cdc-25.2, ZK930.6, C24H12.2, fbxb-65, E02C12.11, hlh-3, orc-1, capg-2, ham-1, ncam-1, fbxb-44,
gfi-3, skr-21, shc-2, pif-1, klp-19, nop-1, psf-3, chaf-1, sws-1, col-111, rfc-4, C24H12.1, ced-11, mdss-1, arrd-1, ral-1, fbxb-105, ces-2, Y47D3A.1, erh-2, rsa-1, cye-1, enee-1, Y46G5A.8, kle-2,
smc-3, mis-12, orc-3, Y45G5AM.7, brd-1, pup-2, coel-1, lin-53, Y51H7C.15, T23C6.4, swsn-9, fbxc-19, M01D1.12, bub-3, cyb-3, fbxb-37, rsa-2, C08F1.10

Genes expressed here: enriched, WBPaper00061651 (114):
ador-1, apt-9, arl-3, atf-4, atp-6, blos-2, C08D8.7, C13G3.1, C15C7.4, C30G12.10, C30G12.11, C36B7.3, cab-1, cah-5, casy-1, cbn-1, che-10, col-14, ctc-1, ctc-2, ctc-3, CYTB, daf-16, dmd-6, dmd-9,
droe-4, eat-4, egl-47, exp-2, F09F9.1, F13B12.4, F19C7.8, F23D12.3, F26E4.3, F40B5.2, F42A9.18, F46A8.13, F46H5.3, F55D10.4, F56F10.2, F58H10.1, fbxa-24, fbxl-1, flp-17, flp-19, flp-4, flp-6, frpr-4, gale-1, glb-8,
hif-1, his-37, his-41, ins-14, ins-25, ins-29, K02F2.5, K11H12.9, kvs-1, lntl-1, mcp-1, ND1, ND2, ndfl-4, nekl-2, nhr-100, nhr-115, nhr-138, nhr-6, nlp-3, nlp-47, nlp-50, nssp-14, nssp-23, nssp-24,
nssp-28, nssp-29, nssp-43, nssp-46, nssp-67, nssp-79, nssp-89, oaz-1, oig-8, pac-1, pef-1, pgal-1, picc-1, R01H2.7, R02F2.1, R06C1.6, R08A2.7, R10H10.4, rgr-1, rol-6, shk-1, soc-2, sre-14, ssr-2, T04A6.3,
T11B7.2, T20B3.14, T22F7.4, T27A10.2, W05E10.2, Y17D7B.10, Y41C4A.17, Y53F4B.45, ZC449.4, zig-4, ZK470.2, ZK512.7, ZK54.3, znf-474

Further genes annotated to more specific terms (219):
ent-7 Y41G9A.6 F14H8.8 ser-4 T14G8.4 ent-3 nhr-83 daf-7 F28H1.1 npr-4 moc-5 frpr-9 lin-41 nhr-258 F35C8.5 F41G3.18 C04E6.8 ceh-21 ceh-88 Y48G8AR.2 glb-1 F48E8.8 B0207.2 trp-1 F19C6.3
npr-15 str-233 T25B6.4 ttc-36 col-109 lgc-39 dyf-3 ins-35 F18E9.7 ncs-1 ceh-41 ceh-44 ceh-82 frpr-12 frpr-18 Y37A1B.7 ceh-38 ceh-100 F49C5.3 glc-3 ZC455.1 daf-19 bcmo-2 K07D4.4 dkf-2
F30H5.5 nlp-67 ceh-89 Y57G7A.1 sul-2 nimk-1 src-1 plc-1 unc-53 F46F2.5 srd-4 K11E4.6 F20B6.4 K07A12.8 hsp-16.48 lron-2 mgl-3 npr-31 tmem-107 rege-1 F13B12.3 C04E6.7 C55C3.8 tsp-3 sre-46
frpr-16 clec-125 idpp-13 F16C3.2 pmk-3 snt-3 F59B8.1 glam-5 egl-36 ZK121.2 C47E8.11 cwp-3 slc-25A21 F42A9.6 F54E4.3 nssp-30 nlp-43 hsp-90 mom-4 srsx-30 pat-9 srm-4 pitp-1 tol-1 F26F12.8
Y50D4B.1 slcr-46.1 npr-34 unc-31 ceh-39 nrx-1 glb-28 unc-83 lim-7 W01C8.5 ceh-74 B0563.7 fbxa-136 hosl-1 ceh-30 sra-25 B0034.1 fox-1 hsp-16.41 ceh-58 gpa-15 sri-47 tfbm-1 F46F2.3 lron-3
mks-2 C31H1.1 dyf-6 R04E5.7 vglu-2 egg-5 flp-12 R08D7.7 dpy-8 mir-791 F47G4.5 T01G1.2 ceh-23 srv-32 C25F6.8 egl-2 cutl-26 sre-19 npr-6 T19E7.6 K04C2.7 F47G3.1 W05G11.8 C39D10.5 csk-1
bath-24 lgc-41 Y15E3A.3 flp-16 F48C5.2 lgc-56 W01B6.3 amt-3 C04H5.1 srh-7 ceph-41 Y38H6C.24 T20B12.12 cwp-2 ZC404.15 spig-7 F56F11.1 pho-4 D2023.1 tax-2 C32A9.1 dmsr-3 T10B5.4 glb-5 Y48C3A.5
nhr-226 zig-8 nhr-214 nmur-1 aex-4 F22H10.11 F52D10.4 acox-1.5 sprr-1 T05B9.2 flp-13 F31B12.3 lron-12 nlp-48 F15A4.10 eya-1 F33D4.6 C31H2.3 ZK757.1 ZC487.1 M04C7.4 flp-11 ZK669.5 K02E10.7 linc-31
eat-20 nssp-77 T01D3.3 ZK973.9 F46A8.8 srj-24 F20A1.4 swt-1 egl-46 osm-9 lips-5 F53B7.4 lips-1 ceh-48 grd-9 clec-86 F37A4.6 alr-1 T03G11.10

Identifier: WBbt:0006825
Parent terms: is a ciliated neuron; is a carbon dioxide sensory neuron; is a oxygen sensory neuron
Child terms with annotated genes: BAGR (356); BAGL (484)
